Relations of Homo sapiens RREB1 in MSigDB transcription factor motif sets, through Pathway Commons

RREB1 controls expression of AAMP; ADNP; AHCYL1; AKIRIN2; AP3S1; ARHGAP45; ARHGAP5; ARL4C; ARX; ASB2; ATG12; AUTS2; BAHD1; BARHL1; BBX; BCL6B; BCL9; BDNF; BRMS1L; C1orf122; C1orf43; C8orf33; CACNG2; CADM1; CALM1.
RREB1 controls expression of CALM3; CAPN12; CASZ1; CBX8; CDK12; CELF4; CLC; CLTC; COLGALT2; COQ8B; CPNE1; CPNE6; CTSK; CYLD; DCTN1; DHH; DLL4; DLX1; EBF1; EGR3; EIF4G1; ELAVL4; EMX2; EP300; EPO.
RREB1 controls expression of FBRS; FBXL20; FBXO11; FBXO36; FES; FGF20; FILIP1; FLI1; FLNC; FMNL3; FOXA2; FTHL17; GLYR1; GNAO1; GNAZ; GNB2; GOT1; GPR158; GPR173; GRIN2B; GRIN2D; GSPT2; HIBADH; HMBOX1; HNRNPA0.
RREB1 controls expression of HNRNPR; HOXA3; HOXB2; HOXB4; HOXB8; HOXC11; HSD17B8; ID4; IGF2BP1; IGFBP5; IGSF21; IL27; IMPDH1; ING3; INTS3; INTS9; ITGA5; ITGB8; ITPKC; JADE2; JPH2; KCNA1; KCNJ13; KCNN3; KLF12.
RREB1 controls expression of KPNB1; KRT16; KRTCAP2; LBX1; LIN28A; LRP1; LUC7L3; MAP1A; MARK2; MCTS1; MEOX2; MLLT10; MMP13; MORF4L2; MTX1; MXI1; MYH7; MYL3; NALF2; NCDN; NDRG2; NEUROD2; NFATC4; NKAPD1; NKX2-2.
RREB1 controls expression of NOVA2; NPR3; NRG1; NTRK3; NUAK1; NUFIP2; NYAP1; OAZ2; OTX2; OVOL1; PABPN1; PCF11; PHACTR3; PICALM; PLCB1; PLCB3; PLP2; PLXNB3; PNKD; POU3F3; PPFIA2; PPP1CB; PPP1R1B; PPP3CB; PRKCE.
RREB1 controls expression of PSTPIP1; PURA; PURG; RAB11B; RAD23A; RAD23B; RALBP1; RBL1; RBM12; RBM39; RBMS1; RERE; RNF220; RUNX1; S100A14; S100A16; SASS6; SDR39U1; SIK2; SLC12A5; SLITRK4; SP1; SP4; SP7; ST7.
RREB1 controls expression of STAG2; SUPT16H; SUSD1; SYNPO2L; SZRD1; TBCC; TEAD2; THBS3; TIMP3; TMEM150A; TNFRSF8; TNPO2; TRERF1; TRIM46; TRIM62; TRMT13; TSPAN7; UBE2E1; USP32; VIM; VWF; WRN; YRDC; ZBTB9; ZDHHC22.
RREB1 controls expression of ZNF385A; ZNF462; ZNF485; ZNF532.
RREB1 has its expression controlled by AR; CDC5L; CUX1; ESRRA; FOXA1; FOXD3; FOXF2; FOXO4; FOXQ1; GATA1; HNF1A; HNF4A; LHX3; MSX1; MYB; NKX2-1; NR1H4; NR3C1; PAX2; PITX2; POU3F2; PRRX2; RFX1; RORA; RXRB.
RREB1 has its expression controlled by SF1; SOX5; SOX9; SPI1; TCF3; VSX1.